Organism: Homo sapiens
Source: miEAA, Cellular miRNAome Highly expressed mature

microRNAs (11):
hsa-miR-423-3p, hsa-miR-21-5p, hsa-miR-26a-5p, hsa-miR-181a-5p, hsa-miR-191-5p, hsa-miR-16-5p, hsa-miR-423-5p, hsa-let-7f-5p, hsa-miR-22-3p, hsa-let-7a-5p, hsa-miR-92a-3p

microRNA set: Highly expressed in Monocyte
